Organism: Homo sapiens
Source: Enrichr library COVID-19 Related Gene Sets 2021
Set type: gene sets from coronavirus studies: infection signatures, host interactors and screen hits
Resource: https://maayanlab.cloud/covid19/

Genes (448):
AASDH, ABHD10, ABHD5, ACSL1, ACTL6A, ACTR3, ACVR2A, ADD3, ADNP, ADNP2, ADPRM, AFTPH, AKAP11, AKAP6, AKR7A3, ALG8, ALG9, ALMS1, AMDHD1, ANAPC1, ANAPC13, ANKRD17, ANKRD28, ANKRD50, ANO6,
ANXA3, AP1G1, AP2B1, APAF1, APC, AQP11, AR, ARF4, ARL6IP6, ARMCX5-GPRASP2, ASCC1, ATF7IP, ATP11B, ATP1B1, ATP2A2, ATP2C1, ATP6V1A, ATP6V1B2, ATP8A1, ATPAF1, ATXN10, BAAT, BARD1, BAZ2B, BIRC6,
BMP2K, BMPR1A, BRCA1, BROX, BSN, BTBD3, BUB1B, CAND1, CARNS1, CCNA2, CCNF, CCNI, CCT4, CD46, CDC16, CDK17, CDKL2, CDKN2AIP, CENPF, CEP55, CEP63, CEP97, CERS2, CLTC, CMC4,
CNOT1, CNOT10, COMMD7, COPG2, CORO7, COX7B, CPD, CRYBG3, CRYZ, CYFIP2, CYP24A1, CYP2R1, DAPK1, DARS2, DCLRE1A, DDI2, DDIT4L, DDX1, DEPDC1B, DIS3, DLD, DMBX1, DMXL1, DNAJC13, DPAGT1,
DTL, E2F7, EAF2, EEF1A1, EFR3A, EIF4EBP2, ELF2, ELP2, ERMP1, ESD, EXOC6B, FAM120C, FAM89A, FANCI, FANCM, FAT3, FBXL14, FBXL17, FBXO30, FBXO34, FBXO9, FEM1B, FER, FERMT1, FEZ2,
FIGN, FIGNL1, FLG, FLNA, FMN2, FNDC3A, FOCAD, FRRS1, FSTL4, GABPB1, GATM, GCA, GEMIN5, GEMIN6, GLA, GLIS3, GLUD1, GMPS, GNG5, GPN1, GPRIN2, GSPT1, GTF2H5, HACL1, HADH,
HBP1, HEATR5A, HEATR5B, HECTD1, HIF1A, HLA-DMB, HMGCS1, HPS3, HSPG2, HTT, IARS2, IDE, IFT70A, IGSF11, INTS4, INTS6, INTU, IPO5, IPO7, IQGAP3, IRS1, ITFG1, JAGN1, KAT2B, KDELR3,
KDM5A, KDM5B, KIF11, KIF15, KIF4A, KLHL2, KLHL9, KRABD2, LANCL1, LDHB, LGALSL, LPP, LRRC28, LRRC3, LRRC8C, MAN2A1, MAP3K7, MAT2A, MATCAP2, MATN3, MCCC2, MCM2, MCM8, MDH1, ME1,
ME2, MED13, MED14, MED31, METTL23, METTL25, MGST2, MLH3, MMADHC, MON2, MRRF, MSH2, MSL2, MTCH2, MTMR4, MYLK4, NAV3, NBAS, NBEAL2, NCOA4, NDUFB2, NDUFS1, NEDD9, NHLRC2, NKD1,
NMD3, NNT, NOP58, NOTCH2, NPAT, NR2C1, NR3C1, NR4A3, NUP153, NUP155, NUP160, NUP188, NUP205, NUP35, NUP54, NUP98, OCRL, OSBP, OXA1L, OXR1, PAIP2, PAK1IP1, PCDHA12, PCDHA2, PCDHGB3,
PCNA, PDCD6IP, PDE3B, PDGFD, PDPR, PEX26, PHTF1, PIAS1, PIK3CA, PIK3R4, PJA2, PLA2G4A, PLCH1, PLRG1, PLS3, POFUT3, POLQ, POLR1B, POLR2M, PPP2R5E, PRC1, PRIM1, PRKACB, PROX2, PRPS1,
PSTPIP1, PTEN, PUM2, PYGO1, QPCT, RAB31, RAD21, RAD51, RALGAPA1, RANBP6, RAP1A, RBBP7, RBM14, RBM15, RBM39, RBM45, RDM1, RFWD3, RFX7, RGMB, RMI2, RNF111, RNF182, RNLS, ROR1,
RPL39, RPS6KA6, RPS6KC1, RRM1, RRM2, RTN3, RTN4, RTN4IP1, RUMY1, SACK1D, SBDS, SEC24B, SEC31A, SESN3, SF3B1, SKIC3, SLC10A4, SLC11A2, SLC22A3, SLC25A3, SLC25A5, SLC27A2, SLC30A1, SLC33A1, SLC35B4,
SLC35F5, SLC44A1, SLC46A3, SLC4A4, SLIRP, SLK, SMAD2, SMC2, SMG8, SON, SORCS2, SP3, SP9, SPAG8, SPATA18, SPDEF, SPG11, SPIN3, SPINK13, SPOCK3, SPPL2A, SPRED1, SPTY2D1, SRD5A3, SRPRB,
SRRD, STIL, STRAP, STRBP, STT3A, SYNJ1, SYT13, SYTL5, TAB2, TBC1D5, TBCK, TCTN3, TDG, TDRD7, TECTA, TFCP2L1, TFEB, TGFBR2, TIMM23, TLR4, TMEM14A, TMEM14C, TMEM170A, TMEM185A, TMEM47,
TMEM87A, TMLHE, TPR, TRAPPC11, TRIM32, TRIP12, TRPC6, TSPAN3, TUSC3, TXN, TXNDC9, UBQLN1, UBQLN2, UHRF2, UPK3B, UQCRB, UQCRC2, UQCRFS1, USP14, USP24, USP25, USP32, USP47, UTRN, UXT,
VAMP3, VDAC2, VLDLR, VPS13B, WDR19, WDR47, WRN, XPO5, XPO7, XRCC4, YARS2, ZC3H12B, ZFAND5, ZFP90, ZNF132, ZNF134, ZNF148, ZNF165, ZNF17, ZNF180, ZNF189, ZNF211, ZNF266, ZNF281, ZNF419,
ZNF43, ZNF443, ZNF530, ZNF551, ZNF558, ZNF559, ZNF608, ZNF611, ZNF614, ZNF616, ZNF627, ZNF658, ZNF671, ZNF697, ZNF704, ZNF706, ZNF761, ZNF773, ZNF81, ZNRF2, ZW10, ZXDB, ZZZ3

Gene list: 500 genes down-regulated by SARS-CoV-2 in A549-ACE2 cells from GSE154613 terfenadine
Study: GSE154613
